# retinitis pigmentosa 74

Organism: Xenopus laevis
Source: Alliance of Genome Resources disease annotations
Evidence codes: IEA electronic annotation

A retinitis pigmentosa that has material basis in mutation in the BBS2 gene on chromosome 16q13.

Associated genes (1):
- bbs2.S (Bardet-Biedl syndrome 2 S homeolog): implicated via orthology, IEA based on BBS2 (Hsa)

Identifier: DOID:0110401
Synonyms: RP74
Parent terms: is a autosomal recessive disease; is a retinitis pigmentosa
